Regulator: RNF19A (ring finger protein 19A, RBR E3 ubiquitin protein ligase)
Species: Homo sapiens
Database: RegNetwork

Targets (10):
CASR, SNCAIP, SOD1, SUFU, TUBG1, TUBG2, UBE2E2, UBE2L3, UBE2L6, VCP
